gluconate transmembrane transport
Pseudomonas aeruginosa PAO1, Gene Ontology annotations

The process in which gluconate is transported across a membrane. Gluconate is the aldonic acid derived from glucose.

Identifier: GO:0035429
Synonyms: gluconate membrane transport
Parent terms: is a carbohydrate transmembrane transport; is a aldonate transmembrane transport
Aspect: biological process
Evidence codes: IBA biological aspect of ancestor; IEA electronic annotation

Genes annotated directly (3):
- PA1051 (transporter): involved in, IEA
- PA2004 (hypothetical protein): involved in, IEA
- PA2322 (gluconate permease): involved in, IEA; IBA
